# VCAN

Organism: Homo sapiens
Source: Harmonizome dataset NURSA Protein-Protein Interactions
Set type: interacting protein
Association: protein-protein associations by co-occurrence of proteins in complexes recovered using IP-MS
Measurement: protein complex by immuno-precipitation followed by mass spectrometry

versican. This gene is a member of the aggrecan/versican proteoglycan family. The protein encoded is a large chondroitin sulfate proteoglycan and is a major component of the extracellular matrix. This protein is involved in cell adhesion, proliferation, proliferation, migration and angiogenesis and plays a central role in tissue morphogenesis and maintenance. Mutations in this gene are the cause of Wagner syndrome type 1. Multiple transcript variants encoding different isoforms have been found for this gene. [provided by RefSeq, Aug 2009] (NCBI Entrez Gene Database, 1462)

Genes (1):
SNRPB

Link: http://www.ncbi.nlm.nih.gov/gene/1462
